BL1004 (ATF7IP)
Homo sapiens, Harmonizome dataset NURSA Protein Complexes

Set type: protein complex
Association: protein-protein complex associations by identification of protein in complex recovered using IP-MS
Measurement: protein complex by immuno-precipitation followed by mass spectrometry

Genes (170):
AAR2, ACLY, ACTB, ACTL6A, ALYREF, ANLN, ARL14EP, ATF7IP, BABAM1, BCAS2, BLM, C4B, CBX8, CCAR1, CCT3, CCT4, CCT6A, CDC5L, CKAP5, CLASP1, COIL, CPSF1, CRBN, CSTA, CTH,
DCD, DDB1, DDX19A, DDX21, DDX39A, DDX3Y, DDX46, DDX5, DKC1, DNAJA1, DNAJA2, DNM2, DSP, EBNA1BP2, EEF1A1, EFTUD2, EIF4A1, EIF4A3, ELOA, ENO1, EXOSC2, FBL, FEN1, FHL3, FIP1L1,
GAPDH, GATAD2B, GCN1, GTF2I, HCFC1, HDAC1, HLTF, HNRNPF, HNRNPH2, HNRNPK, HNRNPM, HSP90AA1, HSP90AB1, HSPA1A, HSPA1L, HSPA5, HSPA8, HSPB1, IQGAP1, KCTD3, KHDRBS1, KHSRP, KIF20A, KIFC1, KPNA2,
LMNA, LYSMD2, MAD1L1, MATR3, MDC1, MKI67, MSH2, MUC5B, NADSYN1, NDRG1, NMNAT1, NOL7, NOLC1, NOP56, NPM1, NSUN5, NUMA1, NUP107, ORC6, OXSR1, PARP1, PBRM1, PCBP1, PCBP2, PCMTD1,
PDS5A, PELP1, PFKL, PHF8, PKP3, PLCD4, POLDIP3, POLR1A, POLR1C, POLR1E, POLR1G, POLR2E, PRKDC, PRPF3, PRPF8, PTBP1, PUF60, RACGAP1, RBBP4, RBM25, RFC2, RFC3, RFC4, RIF1, RPA2,
RPLP0, RPRD2, RPS4X, RUVBL1, RUVBL2, SEC13, SEPTIN10, SEPTIN8, SEPTIN9, SETDB1, SH3GL2, SHC1, SHKBP1, SLX9, SMARCA5, SMARCC2, SMARCE1, SNRNP200, SNRPB, SP1, TAF10, TARDBP, TBL3, TCOF1, TOP1,
TOP2A, TOP2B, TRIM21, TRIM28, TRIP13, TUBA1B, TUBB, TUBB3, TUBB4B, U2AF1, UBA5, UBC, VCAN, VIM, WRNIP1, WTAP, XPO1, YAE1, YWHAE, YWHAZ
